# Genes whose expression is altered by MHV infection

Organism: Homo sapiens
Source: Enrichr library COVID-19 Related Gene Sets 2021
Set type: gene sets from coronavirus studies: infection signatures, host interactors and screen hits
Resource: https://maayanlab.cloud/covid19/

Genes (78):
ACTB ACTG1 AHSG ALB AMBP APOA1 APOA2 APOC1 APOE B2M BST2 CD74 CFB EEF1A1 EEF1G EEF2 FABP1 FAU FGA FGB FGG FTH1 GC GPX1 HP
HPX HSPA8 IFITM3 LARS2 LCN2 ORM2 PABPC1 PSAP PTMA RACK1 RPL11 RPL12 RPL13 RPL17 RPL19 RPL23A RPL26 RPL3 RPL32 RPL36 RPL36A RPL37A RPL41 RPL5 RPL6
RPL7 RPL7A RPL8 RPLP0 RPLP1 RPLP2 RPS11 RPS15 RPS17 RPS18 RPS2 RPS21 RPS23 RPS24 RPS27A RPS4X RPS5 RPS6 RPS7 RPS8 RPS9 RPSA S100A8 S100A9 TMSB4X
TPT1 UBB UBC
